Gene list: ethyl 2-amino-6-bromo-4-(1-cyano-2-ethoxy-2-oxoethyl)-4H-chromene-3-carboxylate
Species: Homo sapiens
Database: Harmonizome dataset CTD Gene-Chemical Interactions
Link: http://ctdbase.org/detail.go?type=chem&acc=C456800
Set type: chemical
Association: gene-chemical associations by manual literature curation
Measurement: association by literature curation

Genes (14):
- MAPK14 (mitogen-activated protein kinase 14)
- CASP3 (caspase 3)
- CCND1 (cyclin D1)
- BCL2L1 (BCL2 like 1)
- CYCS (cytochrome c, somatic)
- BID (BH3 interacting domain death agonist)
- MCL1 (MCL1 apoptosis regulator, BCL2 family member)
- CASP9 (caspase 9)
- DIABLO (diablo IAP-binding mitochondrial protein)
- BCL2 (BCL2 apoptosis regulator)
- PARP1 (poly(ADP-ribose) polymerase 1)
- MAPK8 (mitogen-activated protein kinase 8)
- CASP8 (caspase 8)
- BAX (BCL2 associated X, apoptosis regulator)
